Organism: Homo sapiens
Source: Harmonizome dataset TISSUES Text-mining Tissue Protein Expression Evidence Scores
Set type: tissue
Association: protein-tissue associations from automated text-mining of biomedical literature
Measurement: association by text-mining

Genes (62):
TIMELESS, NPS, LGALS4, CMC2, CLOCK, RILP, PPP1R12A, BOD1, A2M, SELENOK, CCK, CYP4F22, LEO1, DGAT2L6, GALP, ONECUT3, INSC, GAST, PROCR, TAC1, MTNR1B, HSD11B2, ACHE, FNDC3A, PHLPP1,
SIX5, RAB1A, SLC25A19, PICK1, FOXP2, PTF1A, PCSK7, SIX3, TUBA1A, MAPT, CRY2, RAB8A, DDC, RBMS1, PAM, TH, WARS1, GAL, OSTC, CD27, PPY, NPY, CRY1, TMEM11, GLUL,
MNX1, CYCS, NEFM, PPT1, INS, GNRH1, NMU, NEFH, PAX8, NSF, AANAT, PAX5

Gene set: protocerebrum
The anterior part of the arthropod brain. (BRENDA Tissue and Enzyme Source Ontology, BTO_0003868)
